Organism: Homo sapiens
Source: Harmonizome dataset GO Biological Process Annotations 2015
Set type: biological process

Genes (9):
CYP11B2 CARF CRHBP SOD1 NPTX1 BDNF CYP11B1 CACNA1H SLC34A1

Gene list: response to potassium ion
Any process that results in a change in state or activity of a cell or an organism (in terms of movement, secretion, enzyme production, gene expression, etc.) as a result of a potassium ion stimulus. (Gene Ontology, GO_0035864)
Link: http://amigo.geneontology.org/amigo/term/GO:0035864
